GO term: transepithelial water transport
Species: Sus scrofa
Database: Gene Ontology annotations
Description: The directed movement of water (H2O) from one side of an epithelium to the other.
Identifier: GO:0035377
Parent terms: is a water transport; is a epithelial fluid transport
Aspect: biological process
Evidence codes: IEA electronic annotation; ISS sequence or structural similarity

Genes annotated directly (4):
- AQP1 (aquaporin 1): involved in, IEA; ISS
- CFTR (CF transmembrane conductance regulator): involved in, IEA; ISS
- PKP1 (plakophilin 1): involved in, IEA
- SLC5A1 (solute carrier family 5 member 1): involved in, IEA
